# Influenza A virus (A/Hong Kong/1073/99(H9N2)) nonstructural protein 1 (gene: NS1)

Organism: Homo sapiens
Source: Enrichr library Virus-Host PPI P-HIPSTer 2020
Set type: human proteins that interact, or are predicted to interact, with a virus or viral protein
Resource: http://phipster.org/

Genes (19):
APP, ARHGEF4, BRCA1, CTNNB1, GRB2, ITGA4, PFAS, RAD23B, SFN, SRC, STAT1, STAT3, TPM1, YWHAB, YWHAE, YWHAG, YWHAH, YWHAQ, YWHAZ
